Organism: Homo sapiens
Source: Human Phenotype Ontology gene annotations

Genes with this phenotype in their diseases (3):
- COL9A1 (collagen type IX alpha 1 chain): Multiple epiphyseal dysplasia due to collagen 9 anomaly (ORPHA:166002, occasional)
- COL9A2 (collagen type IX alpha 2 chain): Multiple epiphyseal dysplasia due to collagen 9 anomaly (ORPHA:166002, occasional)
- COL9A3 (collagen type IX alpha 3 chain): Multiple epiphyseal dysplasia due to collagen 9 anomaly (ORPHA:166002, occasional)

Phenotype: Radially deviated wrists
Identifier: HP:0006190
Parent terms: is a Radial deviation of the hand
